# CP9

Organism: Caenorhabditis elegans
Source: Alliance of Genome Resources curated wild-type expression

Male specific interneuron, project into preanal ganglion

Genes expressed here (6):
- flp-12 (FMRF-Like Peptide): (Nematoda Life Stage, in situ reporter) PMID:15236235
- flp-3 (TPLGTMRF-amide): (Nematoda Life Stage, in situ reporter) PMID:15236235; (Nematoda Life Stage, in situ reporter) PMID:33378642
- flp-8 (FMRF-Like Peptide): (Nematoda Life Stage, in situ reporter) PMID:15236235
- lin-29 (C2H2-type domain-containing protein;Zinc finger transcription factor lin-29): (Nematoda Life Stage, immunohistochemistry) PMID:9986728
- tph-1 (Biopterin-dependent aromatic amino acid hydroxylase family profile domain-containing protein): (Nematoda Life Stage, in situ reporter) PMID:33378642
- unc-55 (Nuclear hormone receptor unc-55): (Nematoda Life Stage, in situ reporter) PMID:18652814

Identifier: WBbt:0004887
Parent terms: is a CP neuron
